regulation of developmental growth
Homo sapiens, miEAA, miRPathDB GO Biological process mature

microRNAs (48):
- hsa-miR-1-3p
- hsa-miR-101-3p
- hsa-miR-125a-5p
- hsa-miR-125b-5p
- hsa-miR-126-3p
- hsa-miR-128-3p
- hsa-miR-130a-3p
- hsa-miR-133b
- hsa-miR-140-5p
- hsa-miR-141-3p
- hsa-miR-144-3p
- hsa-miR-152-3p
- hsa-miR-153-3p
- hsa-miR-16-1-3p
- hsa-miR-181a-5p
- hsa-miR-182-5p
- hsa-miR-184
- hsa-miR-185-5p
- hsa-miR-196b-5p
- hsa-miR-199a-3p
- hsa-miR-199a-5p
- hsa-miR-19a-3p
- hsa-miR-200a-3p
- hsa-miR-200b-3p
- hsa-miR-200c-3p
- hsa-miR-203a-3p
- hsa-miR-204-5p
- hsa-miR-205-5p
- hsa-miR-206
- hsa-miR-21-5p
- hsa-miR-214-3p
- hsa-miR-223-3p
- hsa-miR-33b-5p
- hsa-miR-34a-5p
- hsa-miR-34c-5p
- hsa-miR-376c-3p
- hsa-miR-429
- hsa-miR-448
- hsa-miR-451a
- hsa-miR-4700-5p
- hsa-miR-4800-3p
- hsa-miR-494-3p
- hsa-miR-518c-3p
- hsa-miR-638
- hsa-miR-663a
- hsa-miR-8089
- hsa-miR-9-5p
- hsa-miR-943
